# cocaine use

Organism: Homo sapiens
Source: DisGeNET, curated associations
Class: Mental or Behavioral Dysfunction

Associated genes (11):
- CLOCK (clock circadian regulator): score 0.32; PSYGENET; 2 papers
- ADRA1A (adrenoceptor alpha 1A): score 0.31; PSYGENET; 1 papers
- HSPA4 (heat shock protein family A (Hsp70) member 4): score 0.31; PSYGENET; 1 papers
- CHRNB3 (cholinergic receptor nicotinic beta 3 subunit): score 0.30; PSYGENET; 1 papers
- CYP11A1 (cytochrome P450 family 11 subfamily A member 1): score 0.30; PSYGENET; 1 papers
- DNMT3A (DNA methyltransferase 3 alpha): score 0.30; PSYGENET; 1 papers
- GRIK1 (glutamate ionotropic receptor kainate type subunit 1): score 0.30; PSYGENET; 1 papers
- SCN1A (sodium voltage-gated channel alpha subunit 1): score 0.30; PSYGENET; 1 papers
- TFAP2C (transcription factor AP-2 gamma): score 0.30; PSYGENET; 1 papers
- CHRNA6 (cholinergic receptor nicotinic alpha 6 subunit): score 0.30; PSYGENET; 1 papers
- STARD3 (StAR related lipid transfer domain containing 3): score 0.30; PSYGENET; 1 papers

UMLS: C3496069
